Organism: Homo sapiens
Source: Harmonizome dataset CTD Gene-Chemical Interactions
Set type: chemical
Association: gene-chemical associations by manual literature curation
Measurement: association by literature curation

Genes (19):
KRAS, BCL2, MKI67, EGFR, BAX, CYP1A1, BCL2L11, TP53, CCNA2, BAD, AHR, ESR1, PMAIP1, HIF1A, CDK2, PARP1, BIRC5, CYP1A2, BCL2L1

Set: benzo(b)fluoranthene
An ortho- and peri-fused polycyclic arene that consists of a benzene ring fused with a acephenanthrylene ring. (Chemical Entities of Biological Interest Ontology, CHEBI_34565)
Link: http://ctdbase.org/detail.go?type=chem&acc=C006703
